Gene set: Cys knot
Species: Homo sapiens
Database: Enrichr library Pfam InterPro Domains
Set type: genes whose proteins contain a domain or belong to a family
Resource: ftp://ftp.ebi.ac.uk/pub/databases/interpro/

Genes (11):
CCN6 LHB FSHB MUC2 MUC5B CCN3 CCN4 CGB8 GPHB5 IPR006208 CCN1
